Organism: Homo sapiens
Source: ChEA3 tissue library, all tissues
Content: genes co-expressed with the factor in samples of this tissue

Co-expressed genes (300):
HJV, ADSS1, RP5-966M1.6, PYGM, MYOZ1, TCEA3, ANKRD23, CACNA1S, MYBPC2, AMPD1, ATP2A1, MYLK2, TMOD4, KLHL38, ASB10, RPL3L, CASQ1, C10orf71, MYOT, SLN, PERM1, CKM, PEBP4, LDHD, DHRS7C,
MYH2, TXLNB, PFKFB1, MYBPC1, FYCO1, FBP2, MYADML2, PGAM2, MYF6, SCN4A, PPDPFL, SMTNL1, TRDN, SMCO1, TNNI2, UCP3, ACTA1, NT5C1A, CA3, TMEM38A, MYPN, FITM1, PDZK1, RYR1, ENO3,
TRIM54, SMTNL2, CLIC5, PPP1R3C, STAC3, TCAP, SYPL2, LMOD2, COX6A2, LRRC14B, TNNC2, TNNT3, TACC2, MB, COQ8A, ADH1C, ECHDC2, GPT, OBSCN, TNNT1, PDLIM3, XIRP2, SGCA, PPP1R3A, LRRC2,
GAMT, KLHL41, FHL3, ACTN3, LINGO4, APOBEC2, FBXO40, STBD1, CACNG1, LRRC39, DUSP13B, PGM1, ASB2, SEC16B, MYL1, EPHX1, FXYD1, ITIH1, RP11-766F14.2, ADH1A, ALPK3, CMYA5, TMEM52, MYOZ3, G6PC1,
ITIH4, CFHR3, F7, AGXT, SYNPO, RP11-479F13.1, SLC22A13, RP11-57A24.2, ABRA, RNF123, KLHL40, TNNC1, AGL, PLG, CORO6, DCAF6, NEB, RPL7P3, NRAP, YIPF7, MAT1A, STYXL2, CYP4A22, SVIL, ADH4,
PGLYRP2, CYP4A11, SH3BGR, UROC1, ART1, PRKAG3, APOA5, SRL, MYH1, CACNG6, CYP2J2, UGT2B7, MTND4P20, FTCD, C8B, DUSP29, MYOM3, C3P1, HPR, C6, SLC2A2, AFM, RP4-608O15.3, CYP2E1, CFHR5,
SLC38A3, JPH2, VGLL2, GNMT, C4BPA, PDE4DIP, TAT, GPD1L, HPN, CLCN1, PLPP7, CYP2D6, MYOM1, SEMA6C, CRAT, PROB1, FAM47E-STBD1, NR1I2, CMBL, GSTA1, ACSM5, C8A, MYOM2, USP13, LDB3,
CKMT2, SGCG, SHISA4, CYP4F2, HSD17B6, AKR7A3, JPH1, TRIM63, CFHR1, PACSIN3, RP11-451G4.2, DPYS, SLC22A7, HGFAC, PHYH, FHL1, OTC, MBL2, FMO3, CYP2C9, GLYCTK, MAOB, ORM1, ANG, ADH6,
FMO5, KNG1, SLC22A1, PAH, CFHR2, RBM24, MSS51, GYS2, HAO1, APOC4-APOC2, RRAD, KCNJ12, ENTPD5, CFHR4, HP, AMFR, CAND2, CYP2C8, MYORG, SLC17A4, MTARC2, MLXIPL, PHKA1, SDS, ART3,
SYNM, ACADS, MYH14, LRRC20, CRY2, MYO18A, ANGPTL3, H6PD, F13B, CH17-472G23.4, PTP4A3, ALDH1L1, ORM2, PPP1R3B, APCS, CALML6, GHR, A1BG, PCK1, TMPRSS6, ELAPOR1, OPTN, CAVIN4, ANKRD2, HPX,
ASB11, KBTBD12, CSRP3, SLC44A4, PTPN3, EPHX2, ABCG8, F12, HHATL, CES1, ACTN2, C4A, SMYD1, FAM184B, ESRRA, AGXT2, UGT2B4, F9, ARG1, F11, ALDH4A1, CFB, UGT1A4, TMBIM6, ACSM2A,
BHMT2, F2, INHBC, HPD, KLHL31, SUCLG2, SLCO1B1, PON1, CYP4F12, ASL, SMPX, KIAA1671, CPB2, APOC3, PROC, SERPINC1, SLC27A2, GJB1, SLC25A47, LPA, AKR1C4, SERPINA4, IGFALS, TTN, PHKG1

Transcription factor: RORC (RAR related orphan receptor C)
